Disease: keratoconus
Species: Mus musculus
Database: Rat Genome Database disease ontology annotations
Description: A corneal disease characterized by structural changes within the cornea causing it to thin and change, leading to a protruding conical shape.
Identifier: DOID:10126
Synonyms: conical cornea
Parent terms: is a corneal disease
Child terms with annotated genes: EDICT Syndrome (1); Keratoconus 1 (4); Keratoconus 9 (1); Keratoconus 5 (1)
Evidence codes: IAGP association of genotype and phenotype; ISO sequence orthology

Genes annotated directly (21):
- Mmp2 (matrix metallopeptidase 2): ISO PMID:22580443
- Fndc3b (fibronectin type III domain containing 3B): ISO from CTD PMID:23291589
- Il1rn (interleukin 1 receptor antagonist): susceptibility, ISO PMID:23462747
- Xylt2 (xylosyltransferase II): ISO from ClinVar PMID:26027496
- Fga (fibrinogen alpha chain): ISO PMID:24194634
- Cntf (ciliary neurotrophic factor): ISO PMID:23489213
- Bmp4 (bone morphogenetic protein 4): ISO PMID:19956410
- Slc2a10 (solute carrier family 2 (facilitated glucose transporter), member 10): ISO from ClinVar PMID:17935213
- Vsx1 (visual system homeobox 1): ISO from CTD PMID:11978762
- Kera (keratocan): ISO PMID:11683372
- Foxo1 (forkhead box O1): ISO from CTD PMID:23291589
- Il1b (interleukin 1 beta): ISO PMID:23592922
- Bdnf (brain derived neurotrophic factor): ISO PMID:23489213
- Il1a (interleukin 1 alpha): ISO PMID:19043479
- Hgf (hepatocyte growth factor): ISO PMID:24416191
- Plod1 (procollagen-lysine, 2-oxoglutarate 5-dioxygenase 1): ISO from ClinVar PMID:25741868
- Flg (filaggrin): onset, ISO PMID:21701148
- Pon1 (paraoxonase 1): ISO PMID:23441349 | severity, ISO PMID:24148525
- Tsc1 (TSC complex subunit 1): ISO from ClinVar PMID:25741868
- Ppip5k2 (diphosphoinositol pentakisphosphate kinase 2): IAGP from MouseDO
- Cc2d2a (coiled-coil and C2 domain containing 2A): ISO from ClinVar PMID:19574260

Genes annotated directly: ISO from ClinVar (20):
Aldh3a1 Col4a1 Col5a2 Col5a3 Dab2ip Dop1b Eml6 Igf1r Lrp6 Muc5ac Nbeal2 Nf1 Nfatc3 Pik3cg Ppp3cc Ptk6 Scaper Tsc22d2 Ucma Vangl1

Further genes annotated to more specific terms (6):
Homer3 Il17b Mir184 Skp1 Tuba3b Zfp469
